Intestinal Cancer
Homo sapiens, Harmonizome dataset DisGeNET Gene-Disease Associations

A gastrointestinal system cancer that is located_in the intestine. (Human Disease Ontology, DOID_10155)

Link: https://www.disgenet.org/browser/0/1/0/C0346627
Set type: disease
Association: gene-disease associations curated from genetic association studies
Measurement: genetic association by data aggregation from genome-wide association and other genetic association studies

Genes (83):
- ADAM17 (ADAM metallopeptidase domain 17)
- ADIPOQ (adiponectin, C1Q and collagen domain containing)
- APC (APC regulator of Wnt signaling pathway)
- BAX (BCL2 associated X, apoptosis regulator)
- BCL2 (BCL2 apoptosis regulator)
- BOK (BCL2 family apoptosis regulator BOK)
- BRAF (B-Raf proto-oncogene, serine/threonine kinase)
- CCK (cholecystokinin)
- CCKBR (cholecystokinin B receptor)
- CCR7 (C-C motif chemokine receptor 7)
- CDKN1A (cyclin dependent kinase inhibitor 1A)
- CDKN1B (cyclin dependent kinase inhibitor 1B)
- CDX2 (caudal type homeobox 2)
- CFTR (CF transmembrane conductance regulator)
- CRYGD (crystallin gamma D)
- CSGALNACT1 (chondroitin sulfate N-acetylgalactosaminyltransferase 1)
- CTNNB1 (catenin beta 1)
- CTNND1 (catenin delta 1)
- CXCR4 (C-X-C motif chemokine receptor 4)
- DCLK1 (doublecortin like kinase 1)
- EGFR (epidermal growth factor receptor)
- ERBB2 (erb-b2 receptor tyrosine kinase 2)
- FBXW7 (F-box and WD repeat domain containing 7)
- FOXM1 (forkhead box M1)
- GADD45G (growth arrest and DNA damage inducible gamma)
- GAST (gastrin)
- GCG (glucagon)
- GGNBP2 (gametogenetin binding protein 2)
- GPX1 (glutathione peroxidase 1)
- GPX2 (glutathione peroxidase 2)
- GREM1 (gremlin 1, DAN family BMP antagonist)
- GSDME (gasdermin E)
- GUCA2A (guanylate cyclase activator 2A)
- HLTF (helicase like transcription factor)
- HMGA1 (high mobility group AT-hook 1)
- HMGA2 (high mobility group AT-hook 2)
- IL33 (interleukin 33)
- KCNQ1 (potassium voltage-gated channel subfamily Q member 1)
- KRAS (KRas proto-oncogene, GTPase)
- KRT15 (keratin 15)
- LGR5 (leucine rich repeat containing G protein-coupled receptor 5)
- MET (MET proto-oncogene, receptor tyrosine kinase)
- MLH1 (mutL homolog 1)
- MMP9 (matrix metallopeptidase 9)
- MSI1 (musashi RNA binding protein 1)
- MSI2 (musashi RNA binding protein 2)
- MT-CO2 (mitochondrially encoded cytochrome c oxidase II)
- MUC2 (mucin 2, oligomeric mucus/gel-forming)
- MUC5B (mucin 5B, oligomeric mucus/gel-forming)
- MYC (MYC proto-oncogene, bHLH transcription factor)
- NHS (NHS actin remodeling regulator)
- NR1H4 (nuclear receptor subfamily 1 group H member 4)
- NR5A2 (nuclear receptor subfamily 5 group A member 2)
- NTN1 (netrin 1)
- P2RX5 (purinergic receptor P2X 5)
- PDCD1 (programmed cell death 1)
- PIK3CA (phosphatidylinositol-4,5-bisphosphate 3-kinase catalytic subunit alpha)
- PMS2 (PMS1 homolog 2, mismatch repair system component)
- PRDX1 (peroxiredoxin 1)
- PRKCA (protein kinase C alpha)
- PRKCD (protein kinase C delta)
- PRKCZ (protein kinase C zeta)
- PROX1 (prospero homeobox 1)
- PTGS2 (prostaglandin-endoperoxide synthase 2)
- RAG2 (recombination activating 2)
- RASSF1 (Ras association domain family member 1)
- RSPO3 (R-spondin 3)
- SFRP1 (secreted frizzled related protein 1)
- SHMT1 (serine hydroxymethyltransferase 1)
- SLC12A9 (solute carrier family 12 member 9)
- SLC26A3 (solute carrier family 26 member 3)
- SMAD4 (SMAD family member 4)
- SMS (spermine synthase)
- SPHK1 (sphingosine kinase 1)
- TCF4 (transcription factor 4)
- TCF7L2 (transcription factor 7 like 2)
- TGFBR2 (transforming growth factor beta receptor 2)
- TIGAR (TP53 induced glycolysis regulatory phosphatase)
- TP53 (tumor protein p53)
- USP28 (ubiquitin specific peptidase 28)
- USP9X (ubiquitin specific peptidase 9 X-linked)
- WNT5A (Wnt family member 5A)
- XPA (XPA, DNA damage recognition and repair factor)
